protein localization to chromosome (GO:0034502)
Caenorhabditis elegans, WormEnrichr library GO Biological Process GeneRIF

Set type: genes linked to the term through PubMed papers that mention both

Genes (65):
pch-2, hcp-2, top-1, dpy-30, cyk-4, syp-1, zhp-3, hcp-6, egl-10, lin-53, zyg-9, tank-1, mdf-1, npp-19, spdl-1, syp-2, hcp-1, apr-1, him-5, tac-1, scc-3, syp-3, snpc-4, csr-1, exc-7,
his-3, tlk-1, plk-1, par-6, kdp-1, zen-4, bub-1, toe-2, knl-2, zfp-1, hcp-4, bet-1, smcl-1, cid-1, htz-1, dpy-26, htp-3, emr-1, pad-2, hcp-3, car-1, dpy-28, air-2, dpy-27, sun-1,
pkd-2, pot-1, lmn-1, him-8, klp-6, eat-16, syp-4, pry-1, knl-1, npp-5, spe-47, par-3, ima-2, lem-3, bub-3
